# ROZANOLIXIZUMAB

Organism: Homo sapiens
Source: DGIdb

Targets (10):
- MUSK (muscle associated receptor tyrosine kinase): PharmGKB
- CHRNA7 (cholinergic receptor nicotinic alpha 7 subunit): PharmGKB
- CHRNA6 (cholinergic receptor nicotinic alpha 6 subunit): PharmGKB
- FCGRT (Fc gamma receptor and transporter): antibody, inhibitor; ChEMBL, GuideToPharmacology
- CHRNA5 (cholinergic receptor nicotinic alpha 5 subunit): PharmGKB
- CHRNA1 (cholinergic receptor nicotinic alpha 1 subunit): PharmGKB
- CHRNA4 (cholinergic receptor nicotinic alpha 4 subunit): PharmGKB
- CHRNE (cholinergic receptor nicotinic epsilon subunit): PharmGKB
- CHRNB1 (cholinergic receptor nicotinic beta 1 subunit): PharmGKB
- CHRNA3 (cholinergic receptor nicotinic alpha 3 subunit): PharmGKB
